ZNF202 (zinc finger protein 202)
Homo sapiens, ChEA3 tissue library, heart

Content: genes co-expressed with the factor in samples of this tissue

Co-expressed genes (300):
POLR1C, SAAL1, TBP, NOLC1, NUP160, ALG8, WDR75, INTS14, PSMC3IP, TMCO6, CLK2, RRP1B, CSTF2, MASTL, DROSHA, LAS1L, PAK1IP1, TOE1, PDCD11, PRPF4, RSL1D1, LARS1, ZBTB14, UBE2K, TRAIP,
AATF, AIRIM, PAXIP1, FUBP1, PSME3, SRPK1, DZANK1, CTCF, POLA2, ZNF212, CBX1, ACTR5, MAK16, STIL, NHEJ1, NUP205, GART, CLNS1A, NDC1, UMPS, CDC25A, THRAP3, CPAP, SUPT20H, BCCIP,
TTLL4, EXO1, NFYA, ACTL6A, NAT10, POLR1B, MBIP, KHDRBS1, RBBP8, KDM1A, ZSCAN21, CHD1L, HROB, HAUS8, COPS7B, CDC45, ZNF146, DDX47, SNX5, PPP1R8, ORC1, DDX55, NCOA5, TIMELESS, RFWD3,
BLM, MCM6, RHOA, SRSF7, CCDC77, RPL6, POLD3, SF3B2, TXLNG, FANCD2, ZNF473, MARS1, CSE1L, HNRNPDL, R3HDM1, XRCC5, SMARCD1, NOP2, MAP3K9, NPM1, PAICS, SCAF4, SSRP1, CHEK1, PLRG1,
PPT1, CCT2, TDG, IDH1, TIMM10B, CPSF3, MEX3C, EZH2, MTF2, COP1, SLC35B4, NFRKB, BRD8, SLC35G1, ZSCAN29, JPT2, NUP188, CIP2A, NEMP1, SMG8, GTF3C3, FANCA, MSH2, UNG, NIP7,
DSCC1, CCT5, DDX31, THOC1, CDCA7, CPSF4, TMBIM6, JADE3, NLE1, SLBP, C12orf43, NOL8, GTPBP4, PDE9A, NUP88, TRIT1, SF3A3, RNF4, E2F3, S100PBP, SMC3, GTF2H3, TRIM6, STK35, SLC37A3,
SLC25A13, USP39, FBXO5, XRN2, MED1, PNN, TTC31, TFAM, PPRC1, TOP6BL, MIS12, HMGXB4, PARN, ITSN1, HAUS6, SMARCAD1, RRP36, SPA17, MPHOSPH6, CDK5RAP1, ZNF182, HSPA4, ZNF195, APEX1, WDR19,
CSNK2A2, PTPRA, NUP50, UTP14A, CAD, PIP5K1A, ENOPH1, PMS2, TMEM39B, CEP72, BUD13, CDK8, SAP130, POC1A, YTHDF1, CAPRIN1, RMP64, MTA3, PSTPIP2, UTP25, PPWD1, XPO7, RUVBL1, PRKD1, SGPL1,
DEPDC1B, MSANTD2, WDR4, CEP164, PARP11, POLE2, ACIN1, CDC6, MREG, PRPF38B, PACRGL, SNRNP200, SNRPD2, SINHCAF, CCNJ, SMC6, EBNA1BP2, DCAF13, UTP15, HNRNPR, IMPACT, AUNIP, MTA2, TMEM216, WDCP,
KIF23, NLN, CDH24, IPO5, MGME1, ARHGAP19, ZBTB2, PPAT, ZIK1, KIAA0753, PSMB7, IARS1, RCC2, MED12, SLC5A6, BORA, MSH6, RFT1, TTI1, RAN, MCM8, CKAP5, CPSF6, FANCI, BLMH,
GDAP1, METTL9, AADAT, SFPQ, CDKN2AIP, CDC7, PCNA, NONO, SRSF2, GINS1, DDX20, UTP18, LTV1, ZFP69, MCM10, CCNC, SIN3A, CHD8, URB2, DDIAS, NEO1, ZNF93, TOP1MT, DDX46, FIP1L1,
DCLRE1B, ZRANB3, GDI2, RBM12, SMARCA4, WDHD1, SMC1A, ALDH7A1, RIOK1, OXSR1, FSAF1, POLR3C, POLE, RPL12, METTL4, ZBED4, DERL2, RIOK2, RAPGEFL1, NRBP1, NCAPH, EXOSC9, KIF4A, ZNF45, TCERG1
